Relations of Homo sapiens CD164 in curated interaction databases, through Pathway Commons

CD164 interacts with ACKR3 (IntAct) [PMID 24094005]; ANKRD28 (IntAct/BioGRID) [PMID 23414517]; CXCR4 (IntAct) [PMID 24094005]; E2F1 (BIND) [PMID 12808131]; ELAVL1 (BioGRID) [PMID 19322201]; GRB2 (IntAct/BioGRID) [PMID 18230642, 18624398]; HOXA1 (IntAct/BioGRID) [PMID 32296183]; HSCB (IntAct) [PMID 24606901]; KRTAP10-3 (BioGRID) [PMID 25416956]; MAX (BIND) [PMID 12808131]; MYC (BIND) [PMID 12808131]; MYO5B (IntAct) [PMID 17673908]; NBPF19 (BioGRID) [PMID 32296183]; NONO (BioGRID) [PMID 31815296]; NOTCH2NLA (IntAct/BioGRID) [PMID 25416956, 32296183]; NOTCH2NLC (IntAct) [PMID 32296183]; RAB11A (IntAct) [PMID 17673908]; TAF1 (BIND) [PMID 12808131].